Organism: Drosophila melanogaster
Source: Gene Ontology annotations
Aspect: biological process
Evidence codes: IBA biological aspect of ancestor; IDA direct assay; IGI genetic interaction; IMP mutant phenotype

Genes annotated directly (5):
- CG11857 (uncharacterized protein): acts upstream of, IMP PMID:38408084
- Spp (Signal peptide peptidase): involved in, IMP PMID:22439002
- BI-1 (Bax Inhibitor-1): involved in, IDA PMID:19328063; IBA
- Gba1a (Glucocerebrosidase 1a): involved in, IGI with Gba1b PMID:24020503
- Gba1b (Glucocerebrosidase 1b): involved in, IGI with Gba1a PMID:24020503

Further genes annotated to more specific terms (26):
Atf6 CG30291 CG32276 CG34430 CG6766 crc Der-1 Der-2 Edem1 Edem2 Ero1L Herp Hsc70-3 Hsp60A Hsp60B Hsp60C Hsp60D Ire1 Parp16 PEK sip3 Tmtc4 Trap1 wfs1 Xbp1
Yod1

GO term: cellular response to unfolded protein
Any process that results in a change in state or activity of a cell (in terms of movement, secretion, enzyme production, gene expression, etc.) as a result of an unfolded protein stimulus.
Identifier: GO:0034620
Parent terms: is a response to unfolded protein; is a cellular response to topologically incorrect protein
Child terms with annotated genes: endoplasmic reticulum unfolded protein response (21); mitochondrial unfolded protein response (5)
